Organism: Homo sapiens
Source: GeneSigDB
Tissue: Prostate
Study organism: Human
Platform: Custom cDNA Array
Source paper: PMID 19026495, table11

Genes (14):
- VDR (vitamin D receptor)
- KLK2 (kallikrein related peptidase 2)
- AR (androgen receptor)
- NOS3 (nitric oxide synthase 3)
- PPBP (pro-platelet basic protein)
- TP53 (tumor protein p53)
- KLK3 (kallikrein related peptidase 3)
- CEACAM1 (CEA cell adhesion molecule 1)
- EEF1A1 (eukaryotic translation elongation factor 1 alpha 1)
- FOLH1 (folate hydrolase 1)
- SRD5A2 (steroid 5 alpha-reductase 2)
- OPHN1 (oligophrenin 1)
- PCA3 (prostate cancer associated 3)
- TGM4 (transglutaminase 4)

Table 1. Mean comparisons for relative expression levels of the 14 genes in cDNA arrays. ÿSignificant at 0.05 probability level.  Parameter estimated for B0 was ?0.63  and for NOS3 was 1.70  with 5.8-fold of the odds ratio test and P value of 0.02.

Signature: Prostate_Alonso09_16genes
